Structure: main segment of Malpighian tubule
Species: Drosophila melanogaster
Database: Alliance of Genome Resources curated wild-type expression
Description: Third most distal segment of the Malpighian tubule. It is involved in secretion (Dow et al., 1994).
Identifier: FBbt:00005792
Parent terms: is a Malpighian tubule segment
Child terms with annotated genes: embryonic/larval main segment of Malpighian tubule (2); embryonic main segment of Malpighian tubule (35); adult main segment of Malpighian tubule (12)

Genes expressed here (3):
- Uro (Urate oxidase): (pharate adult stage P11(i), in situ reporter); (pupal stage P6, in situ reporter); 29 more
- Vha55 (Vacuolar H[+]-ATPase 55kD subunit): (adult stage, in situ reporter) PMID:9144216
- Vha68-2 (Vacuolar H[+] ATPase 68 kDa subunit 2): (adult stage, in situ reporter) PMID:9144216

Further genes annotated to more specific terms (46):
ATPsynG, Btnd, btsz, CapaR, CG10086, CG11134, CG11241, CG12268, CG14787, CG1764, CG33281, CG4586, CG4679, CG4702, CG6178, CG6337, CG8635, CG8850, CG9568, CG9799, ClC-a, Cyp49a1, Cyp6w1, Cyt-c-p, Delta,
Dgk, Drip, fkh, Gdh, geminin, IP3K2, kraken, Lkr, ND-23, P32, Pde6, PolD1, Prip, Roe1, rumpel, salt, sesB, Snp, Sugb, tsh, ZnT35C
